Prostatic calculus
Homo sapiens, Human Phenotype Ontology gene annotations

Calcium deposits in the prostate gland.

Identifier: HP:0034882
Synonyms: Prostatic calcul
Parent terms: is a Abnormal prostate morphology

Genes with this phenotype in their diseases (1):
- HGD (homogentisate 1,2-dioxygenase): Alkaptonuria (ORPHA:56, occasional)
